PMC6718601-ACEL-18-e12996-s004.xlsx-overlap genes-Table S3 Shared Between Up-Regulated Genes And Activated Enhancer Associated Genes
Homo sapiens, Enrichr library Rummagene signatures

Study: PMC6718601
Set type: gene sets mined from supplementary tables of open-access papers
Resource: https://rummagene.com/

Labelled up (374):
EPB41L1, LAMA4, TUBB6, GPIHBP1, LIPA, NDRG1, DUSP6, ASTN2, WIPF1, SFRP2, LRCH1, ANTXR1, PCDH18, PRNP, MMP19, LGALS9, APP, CYP4X1, NOTCH2, UTRN, EPAS1, CTHRC1, PPM1M, SLC20A1, FSTL1,
GAS7, SOX7, PDGFB, PAPSS1, TNXB, HLA-DRB3, KY, CPXM2, MEOX1, TPST1, KLF2, VEGFC, TGFBI, FST, RCBTB2, PHLDB2, APBB2, MYO15B, CHRNA1, HOXA3, NOD1, SLC47A2, CCN1, MRC2, CMIP,
BMP6, TLR4, SRGN, KCTD12, ITGA9, TMEM178A, ALDH3A1, MYLK, DPYSL2, KLF13, HLA-DRB5, RNF207, PTGFR, COL6A2, MTSS1, LGALS9C, GREM2, ME3, HLA-DRB1, THY1, ZNF366, PEAR1, NCALD, PACS1, DACT1,
COL5A1, SSPN, IL3RA, ELMO1, NEDD9, RIN2, CBLB, TDRP, C2CD2, OLFML2B, COL6A1, NAV1, MYO1B, RNH1, TRMT44, RUNX1, PILRB, CD44, MYH9, DCN, CD47, NAB1, SMOC2, DPT, PHYKPL,
SLC24A3, KCNC4, NRROS, FOSB, CD14, NAGK, ANXA5, DTNB, CIITA, SETMAR, ARHGAP27, VCAN, ASAP1, MGMT, CMTM7, FMNL2, PLEKHG1, MANBA, MPZL2, DUSP5, ZNF750, CYP26B1, RCN3, TP63, VAV2,
HENMT1, EBF1, MBIP, SLCO2B1, LRIG3, SLC23A2, BMPER, MGST2, CDH11, MS4A6E, SASH1, MYLK3, ASPN, SMARCAL1, NRP1, FAM20A, ANKFY1, NMRK1, MAP1B, LIMA1, CHN1, EPS8, CSF1, PLEKHO2, CYFIP1,
NOG, CXCL12, CD248, MGP, WNT11, CYP2J2, IRX6, FOLR2, ANKRD13D, GPC4, RAB31, IER5L, MAP3K8, MYD88, NID2, SLN, CFD, TNFRSF21, LRRN3, MS4A6A, RDH14, CAPN2, MNDA, LUM, EMP2,
CREG1, DUSP10, MYH10, MX1, CMTM3, RGL1, GAS1, NR2F2, PLEKHA2, SLC47A1, PXDN, PLXND1, ACTN1, SPON1, NRN1, ARHGAP28, MYOF, MX2, PTK2B, DDAH1, PLAC9, MFAP4, PLTP, AEBP1, HMBOX1,
S1PR1, FAM13A, NCS1, DAPK1, SDC3, PTPRF, ASAP2, TNFSF10, EPB41L3, FZD1, HLA-DRB4, ANGPT1, COL12A1, CD82, FLNB, CLEC3B, SLC9A9, RGS1, SVEP1, SLC1A7, CPM, LGALS9B, DHX58, PI16, PALM,
TSHZ3, FGD2, KANK2, TGFBR2, CMTM8, EPS8L2, TSPAN9, ELF4, CD34, TLNRD1, TCF4, PCDH1, CDH5, ITGA6, CHRDL2, VGLL4, DKK3, LRRC17, KITLG, KIRREL1, SUSD2, UNC13C, ATP9A, MS4A4E, PDGFC,
LRRC32, ZNRF2, WDR27, HOMER3, NCF4, FBLN2, MYOZ2, ITIH5, SEC24D, ANAPC7, WSB1, JAG1, WWTR1, CYB561, CSF1R, PFKP, EML4, COL6A3, FGGY, EYA2, STING1, PRUNE2, FOXC1, DDR2, RNF135,
SPRY1, SMOC1, ERG, AIG1, PARP16, CTTNBP2NL, EMP1, PLCE1, TTBK2, HLA-DMB, CD209, THADA, ENGASE, MATN2, CP, DUT, SCARF2, JPT1, GPX1, LPAR1, PLSCR4, IER2, CITED2, LPCAT1, KLF4,
ADAMTS2, CALHM2, TRAM2, SULF2, COL18A1, PYHIN1, PRKAR1A, SEMA6B, MS4A4A, EFEMP1, KIAA1671, AFAP1, C3, FGF7, MUSK, GARIN5A, ABR, HTRA1, SRSF5, DCLK1, NIBAN2, LMO2, ADRA2C, CHI3L1, INPP5D,
ABCA1, SCARB1, ETS1, GJA1, LDB2, NCAM1, AMPD2, FOLR3, LTBP2, ABCA8, PTX3, FBN1, ARL4C, LTBP1, IRAG1, COL1A2, ENOX1, GASK1B, PRR16, TIPE3, PTGFRN, SH3BP4, CMKLR1, ERBB2, SSBP2,
ALDH1A3, TTYH3, EBF2, CASQ2, CYTH4, SLC9D1, ABCD4, CSGALNACT1, SH3PXD2B, NT5E, PDGFRA, TRAF3IP2, SLIT3, IL10RA, TIMP2, CDH13, RNASET2, IGFBP2, B4GALNT3, GORAB, ST6GAL1, EFHD2, PTGER4, TNXA
